Epilepsy nocturnal frontal lobe type
Homo sapiens, Enrichr library Rare Diseases AutoRIF ARCHS4 Predictions

Set type: genes associated with a disease
Resource: https://amp.pharm.mssm.edu/geneshot/

Genes (200):
ABCA2, ACSL6, ADAM11, ADCY1, ADGRB2, AGAP2, AK5, APBA1, APBB1, APLP1, ARHGEF4, ARNT2, ASPNAT, ATP1A2, ATP1A3, ATP1B2, ATP2B2, ATP2B3, B3GAT1, BRSK1, BRSK2, BSN, CA10, CA11, CABP1,
CADM2, CADM3, CALM1, CALM3, CAMK2A, CAMK2B, CAMK2N1, CAMKK2, CASKIN1, CCK, CDK5R2, CEND1, CHD5, CHN1, CHRM1, CLIP3, CLSTN3, CNTNAP1, CPLX1, CPLX2, CPNE6, CREG2, DDN, DIRAS1, DIRAS2,
DLG4, DLGAP1, DLGAP3, DNAJC6, DNM1, DNM3, DOCK3, ENO2, EPB41L1, FAIM2, FAM131B, FAM163B, FBXL16, GABBR1, GABBR2, GABRA1, GABRD, GALNT17, GAS7, GDI1, GNAO1, GPRC5B, GRIN1, GRIN2A, GRIN2C,
HAPLN4, HCN2, HPCA, HPCAL4, IDS, IQSEC3, JPH3, JPH4, KCNA2, KCNC1, KCNC2, KCNH3, KCNJ4, KCNJ9, KCNQ2, KCNS1, KCNT1, KIAA0513, KIF1A, KIF3C, KIF5A, KNDC1, LGI3, LMTK3, LYNX1,
MAP1A, MAPK8IP1, MAPK8IP2, MAPRE3, MAPT, MBP, MCF2L, MTURN, NAPB, NCDN, NCS1, NDRG2, NDRG4, NFASC, NGEF, NPTX1, NPTXR, NRGN, NRXN2, NYAP1, OLFM1, PACSIN1, PAQR6, PCDHGC5, PDZD4,
PEX5L, PHF24, PHYHIP, PIANP, PLEKHB1, PNMA8B, PPFIA4, PPP2R2C, PRKAR1B, PRRT1, PRRT2, PSD, RAB3A, RAB6B, RAP1GAP, RAPGEF4, RASGRF1, RBFOX1, RBFOX3, RIMS3, RP5-1187M17.10, RPH3A, RUNDC3A, SCAMP5, SCN1B,
SCN2A, SCN2B, SEPTIN3, SEPTIN4, SEPTIN5, SLC12A5, SLC17A7, SLC1A2, SLC22A17, SLC6A1, SLC6A17, SLC6A7, SLC8A2, SNAP25, SNAP91, SNCB, SNPH, SPTBN4, SRCIN1, STMN3, STX1A, STX1B, STXBP1, SULT4A1, SV2A,
SV2B, SYN1, SYN2, SYNGR1, SYNPR, SYP, SYT1, SYT11, TEF, THRA, TMEM130, TMEM151A, TMEM151B, TMEM59L, TMOD2, TOLLIP, TPPP, TSPAN7, TUBB4A, UNC13A, UNC5A, VAMP2, VSNL1, YWHAH, ZNF365
